FLI1::DRGX
Homo sapiens, Harmonizome dataset JASPAR Predicted Human Transcription Factor Targets 2025

Link: https://jaspar.elixir.no/matrix/MA1949.2
Set type: transcription factor
Association: target gene-transcription factor associations predicted using known transcription factor binding site motifs
Measurement: association by computational motif search

Genes (2500):
H4C15, ISY1-RAB43, KRTAP5-11, KLF18, H2BC4, NT5C1B-RDH14, DMTF1, SMC3, GLIPR1L1, CRLF2, BUB1B-PAK6, OGFOD1, GET1, NXT2, NCK2, ZP2, MRPS34, FPGT-TNNI3K, BRIP1, AKAP17A, PCDHB11, SLC48A1, MTMR9, AREG, OR2B6,
DPH6, MFAP1, ADCYAP1, ZNF547, CHGA, GOSR1, NUDCD2, ATG12, FMO4, SINHCAF, NSG1, LIMS3, CD200R1, PLA2G4A, OR2L3, CXCR2, OR51V1, SNRPG, CD163L1, CLEC4A, SLC1A4, PSKH2, FN1, PCDHA4, DCLRE1B,
CXCL10, KRTAP3-3, DDX56, SP8, SYNGAP1, DLC1, RXFP2, SLC38A1, COMMD4, OR52B4, AZIN2, MYH15, KRT31, SIRPB1, OPN3, RGPD1, CDKL3, KRTCAP2, AKR1C1, GPHB5, VIPAS39, CYP7B1, AOAH, CCL20, CPEB3,
COX5B, DMAC1, H3C7, SENP8, SOCS4, ARL14EPL, MAB21L2, TMEM161B, SRI, TMSB15C, SLC39A13-AS1, PRR20E, TCEAL8, DYNLRB2, SRBD1, CAMK2A, ERBB2, KRTAP13-3, SF3B4, CHCHD5, ZNF541, H2BC12, CHAD, ZMAT4, TAX1BP1,
STX4, RFTN2, NHP2, ABCB1, PTP4A1, METTL17, PCDH12, PLCB1, OR9K2, CCNT2, OR10J5, OR4N2, FAM43A, DEUP1, DDOST, DEFB119, WDR76, TECTB, ACOT13, TSBP1, CLDN20, ASPHD2, SUPT6H, NELL2, COQ8A,
BLTP1, UBE3D, HMMR, TXN2, SVOPL, DDX18, RORA, RLIM, THADA, MED12, GSTA3, AP3S1, DPP10, UGT2B28, OR4A5, VAMP7, GNA12, PGAP1, TBC1D22A, DEFB105B, COPS3, MMP25, NBPF12, RALGPS2, ADAT2,
SH3BGRL, UTP3, STAM2, SLC44A1, GSTM5, B9D1, CNOT3, LDLRAD2, KRTAP20-2, GPRC5D, TARBP2, CHMP4B, PCDHA3, RTCA, SLC6A1, SMIM26, RAD52, GPSM2, OR5K3, TAS2R43, AGGF1, MITF, CR2, OLIG2, OR9H1,
UBLCP1, PARP4, MARVELD2, SDR42E1, DCAF8L2, NEK4, RAD18, PTER, C2CD4A, ARMCX5, TRIM26, HCCS, OR2A14, MYH2, RNLS, HASPIN, HMGXB3, ITPKB, GKN1, PIGT, UBE2B, SULF1, PRKAB1, SV2A, DDX27,
NEDD9, TRIM46, OR8U3, HNRNPH2, REXO2, PMF1-BGLAP, OR56B2, SMARCAD1, RBM33-DT, SLC25A16, AMY1A, RUBCN, STK17A, H2BC5, RAB9B, GJE1, IL17RA, ZNF79, ZCCHC10, MINAR1, FGFBP1, KRTAP9-4, ITGB3BP, BARD1, XAGE1A,
TMEM69, GPBP1L1, EPYC, NME9, LNPEP, ZNF462, TRIQK, CARD14, OR10A7, DTX3L, MARCHF5, UTS2, EMCN, LIF, PPAN-P2RY11, HSPA13, DDX60L, CLEC12A, OR51F1, ARFIP1, DUSP22, TAS2R7, TRIM5, OR56A3, FKBP2,
DDI2, KRTAP20-1, CLVS1, KERA, RBM25, PDCD11, ATP5MK, RIN2, CRY2, STEEP1, NPEPPS, RIOK2, OR10AD1, BPNT1, ZKSCAN2, THEMIS, PTPRQ, CLEC7A, MRPL24, DDX10, ANKRD22, TUBG1, METTL18, PIWIL2, A2M,
TRIM11, MSR1, SARS2, YY2, SLC25A34, IL36RN, NTNG2, DHX38, TMEM222, CDK16, NAXE, OR1L6, TICAM1, NAA60, GPR63, SLF1, USP21, OR2A25, RNASE6, VPS52, RPS18, LRRC66, MAST2, GJA10, EXD2,
GLYAT, CACNG1, VTA1, CHEK2, TBC1D15, SNX14, CXCL8, RGS18, OR13G1, S100A4, S100A3, FAM110A, ZCRB1, MICAL1, RBM19, METTL14, HLA-DQB2, RIOK3, NFS1, ROMO1, AGAP9, BZW2, STK31, RBL1, ZNF229,
EHD1, KRTAP10-7, ZNF518A, SLC35A3, RNF185, HJV, OR4P4, TFB1M, MACIR, EFCAB6, PCDHB14, TDP2, POC5, CTNNA3, PMM1, SLC37A1, CMC4, SMR3B, BMP4, MAGEB6, PCDHB12, STOML2, SPINT4, RNASE2, INTS6,
RPL27A, TMF1, TRIM66, HOXB4, MCTS2, LRRC37A3, FURIN, OR2G6, GPR65, SPACDR, ARHGEF9, SULT1C3, CCT6A, PSPH, ZFP30, APPBP2, EPN1, EXTL2, SLC30A7, TDO2, ZNF202, TIPRL, MTRFR, SNRNP27, ABCC1,
BDH2, ANKDD1B, HEY1, SEMA3A, APBB2, CCDC28A, CLEC3A, PGGT1B, GPR146, MED27, SASH3, DSPP, MRPL48, OR2L2, MTX3, THBS4, ARPC4-TTLL3, MACROH2A1, CCM2, ZFP69B, HIKESHI, CLHC1, BRIX1, CLEC2A, LAMTOR3,
CXCL13, AACS, ZNF22, HOMER2, RAMAC, DNAJC12, BICDL1, TAS2R10, FBXL5, CCDC190, SRFBP1, CFHR3, NKAP, DHPS, FAM120AOS, EFCAB5, LIX1L, SLC34A2, RAB14, RPS6, HOMER3, KRT36, PLEKHS1, GNAT2, PCDHB16,
OR8H3, GABRE, ZNF326, MTG1, HSD17B8, CSTA, CLDN5, HDGFL1, EYS, RPS15A, CBLN2, SDF2, IL20RB, PPP1R36, HAUS1, ATP5F1A, ZNF483, OR51L1, ZNF213, PRR15L, IL5, KBTBD11, NUBP2, AKAP9, PDZD2,
PEX26, ADAMTSL1, FGF13, SNW1, MRPL33, SIRT5, SSX3, PTRH2, WDR35, FGF16, CCDC97, ARNT2, TESK1, IFNK, ADAD1, YDJC, ZSCAN30, DGKA, OR8U1, CC2D2A, SERPINA3, GLCCI1, FSD2, PCDHB9, ZNF358,
FAM114A2, MFAP3, GALNT3, CUL1, ASPSCR1, VXN, CFAP95, ZFP14, IP6K1, COL1A2, RPS20, RBBP5, USP40, ALKBH1, SLIRP, GNG2, GOLGA6L22, GOLGA6L25, EPCIP, GRPEL2, ZMYND15, CD70, MLIP, REPIN1, FCSK,
BCL2L15, ANGPT2, POLR1B, PJA1, UGGT1, MRPS23, CSRNP3, SEC24C, OCEL1, LILRB4, OR5D18, SENP7, IMMT, GPR55, TTF1, OR10H3, PTPRC, CFI, WBP2, OMD, CYLD, RALA, VAV3, COL28A1, HTR3E,
CD2AP, OTULIN-DT, SBNO1, OR52A1, KDM4D, CWC15, VCPIP1, SUGCT, FGF7, BBLN, FBXO8, FOXR1, PEX3, SPATA9, FAM153A, OR52I1, COMMD8, ETNK1, GARIN4, NUDT13, TMEM203, SELENOF, PARP11, KRTAP22-2, CHAF1A,
LYSMD1, ZNG1C, ZBTB5, ADPRS, PYROXD1, BOD1L1, VNN1, PCDHA10, ATP7A, PGK1, TIRAP, COG4, IL37, HHAT, PIK3C3, MARCHF4, TREML2, RBM28, ETS1, ACSS3, ROPN1L, CWH43, OOSP4A, CYB5R4, WFDC2,
OR10G4, CTXN2, CD207, H1-6, DDX3Y, RAB43, GNPDA1, ETV4, TBXT, GSTM1, ZBTB43, RSL24D1, VMA22, TIA1, NEDD4L, MCM8, NUDT17, F2RL2, SUCO, SERPINA2, SHOC2, TRAPPC2L, GOPC, HIPK1, PARP15,
EOLA2, SRPK2, RPL30, NDFIP2, OST4, CDH13, GIMAP6, OR51I2, CST9L, NRDE2, LARP7, MAB21L3, TBC1D13, ARF6, ZNF672, GPRC6A, CEBPZOS, DSG1, HCN3, OR52E6, DPP6, MFSD1, AGPAT4, GABRA1, HNF4G,
LIPM, ENO4, RAB11FIP5, SLC10A2, CCNB3, LOC124905743, VWA2, DAAM1, FUT9, CCL15, SPINK5, CDC42EP3, TRMT112, PRDX5, DCTN3, NOD1, OR5W2, ATP5PD, MVP, H3-4, SLC13A2, IPO13, SMR3A, VTI1A, ZDHHC6,
PMPCA, ENTR1, DNAJC13, MGST1, UGT1A5, AFF3, ARHGEF10L, ATXN1L, MYBL1, BRINP3, APOC1, SF3B5, SNX5, GRWD1, DHX29, VRK1, NUDT21, OR2M7, DAXX, KRTAP3-2, NT5DC1, KRT78, OR7A10, MTTP, CRISPLD2,
PPP1R37, LPIN1, ERC1, CFH, LIN28B, RESF1, JPH3, NUP62CL, PAPOLA, SIDT1, TRIM6-TRIM34, TRA2A, TUT1, DDX49, RLBP1, GPR87, IFNA8, ALPK3, ERH, CYSLTR1, DCPS, CWC22, SLAMF9, ANKRD37, CST7,
PGM1, NSUN6, ARL5B, OR5T3, SNX15, CENATAC, SMARCD1, CR1, PSD3, INTS4, ZNF880, ATP13A4, TSG101, PRPH2, BTBD8, RPL27, OR4F3, CPNE6, CNNM3, OR10Z1, MYOZ1, PLPPR4, OR5I1, OR10G8, SCAMP1,
LIN7C, SAMD5, ABCG1, TXLNB, TERB2, SF3B3, EIPR1, IFTAP, IL2RA, EXOC4, PLCL1, HERPUD2, AGBL2, PAPOLG, RSPH14, PFDN6, ERP27, CELA2B, MYH1, LRRCC1, PRLR, DGUOK, ARMC8, SPTAN1, EIF3D,
ERGIC3, ETFB, MALSU1, UXT, ZNF101, MCM10, ESD, TDRKH, SLITRK5, ODAD3, TAS2R38, MAPK1IP1L, KRTAP9-8, THSD4, POLR1E, OR11H7, ZGRF1, UGT2B10, IFI16, RPS14, CELF2, WDR46, TARP, BCAS2, CCNL2,
TRUB1, SNRNP48, PSMD11, CNOT1, PCDHA9, CTCFL, RCOR2, MTLN, AUP1, HTRA2, HEPN1, FBXO4, BAG4, LSM1, CENPU, HOXA6, RIC3, NAT8, CDH11, SLC5A10, ACTBL2, BTN2A2, PRAMEF10, MTNAP1, DIS3,
IGSF1, PSMC6, TMEM151B, GPAM, PSEN2, EMB, FAM177B, LGMN, THUMPD2, BLM, IFIT1B, RPL29, CMTM1, FGF20, ADAM9, TM2D2, GPC5, DCLRE1C, KIR3DL2, RPL13A, SAXO1, RRAGA, TAS2R16, LANCL2, RANBP1,
FCRL4, DCTN5, PALB2, LOC105378220, FAM163A, ENTREP1, MAP4K4, SLCO6A1, DESI2, LOC101928965, COX17, CD53, GFRA1, GSTT2B, BBIP1, FAM236C, PIGL, OR7A17, MORN1, KRTAP20-4, AHSA1, MPV17L2, TSPAN19, LRRIQ1, PPA2,
MARCHF6, EEF2K, EXOSC1, ZDHHC16, UNC13B, MRPL30, ATMIN, IQCF2, PDZD11, FYCO1, DUSP19, CLEC4C, P2RX6, LMNB2, CCNJ, PCDH10, ZNF770, UNC45A, TMIGD1, ITM2B, ZNG1A, NDUFA2, SLC27A2, UBA6, MNAT1,
VPS36, SCO1, CHORDC1, CNOT12, GABARAP, OTUD5, PWP1, SPINK7, RRAD, LTA4H, TRERF1, ARTN, SYF2, MAPKAPK2, TSKU, SPDYA, AQP10, SYTL5, ARL2, PCDHGB4, MDFIC2, PNLDC1, LTBP1, SUGT1, MRPL54,
EMC7, PGBD4, COPG1, FAM221A, PRAMEF26, ZNF821, LRRC2, IFT27, NOL6, STX19, RNF138, CNTD1, COA3, UQCRQ, FUT8, HAO1, CTSC, BCKDHB, CDH9, SLC9C1, WASHC4, MARK1, FAM111A, PRPS1L1, OR4D6,
FBXO45, USP17L13, RNASE9, LTK, PPWD1, RERE, WDR5, TXK, KLRC2, LRP12, OGDH, HINFP, KRTAP11-1, ZNF682, TBX5, ACY3, SUCLG1, SORBS2, SERTAD4, SKP1, BZW1, OR7D4, PCNP, R3HCC1L, LCOR,
KCTD6, DHX9, KBTBD4, TUBAL3, ODAM, LGALS16, OSR2, COBLL1, ZNF646, ZNF668, FNDC9, MAML1, ZNF503, TGOLN2, EYA4, CRIPT, SDK2, SLC43A3, TAS2R39, TMPRSS4, MORF4L2, CRYGA, SLC10A4, PLRG1, MRPL37,
CASP8, ZFP42, TAS2R30, PEA15, DLEC1, TXNL4B, CHCHD1, NEUROD4, GADD45GIP1, CHCHD3, PTP4A2, TVP23B, KCNK15, H2AC4, YKT6, GOLT1B, RECQL, RRP1B, EPAS1, AOX1, ZIM3, CHST4, CYB561A3, ARMCX5-GPRASP2, ZDHHC23,
DLGAP2, OR1G1, GTPBP1, CP, PICALM, P2RY12, NAP1L2, ZMYND11, RUBCNL, OR2L13, CST8, ARHGAP19, PDHA2, CAMK4, PLG, OR11H2, STEAP4, PSD4, NMUR2, CCL23, CDYL, FMNL3, PLEKHA8, UNC45B, ZCWPW2,
SMC4, BTN3A3, SRSF11, LRRC40, ADAM21, SYNJ2BP, SYNJ2BP-COX16, LGALS12, UBE2D1, ZNF322, ETS2, RBM27, CKS1B, SHC1, MPG, LCLAT1, TMED5, CCDC18, LZTS2, TRIM51, RBMXL2, C1QTNF1, DOHH, INO80E, FYRD1,
DIABLO, NCAPG, DCAF16, SERPINB10, CCER1, ADAP2, TEFM, SPOUT1, ANKRD45, STK4, DIDO1, PBLD, AGFG2, PAICS, MYPN, RNF43, RAB41, TMPRSS3, RCE1, CABYR, MAP3K19, NVL, SDAD1, LY6G6C, COL4A6,
CCDC150, SLC39A10, LBHD1, ORMDL3, PRDM13, EIF1AX, DCAF11, PAGE2B, OPN1MW3, ZNF597, CT45A8, TOM1, RAET1E, OR8B12, SUPT7L, CHRM5, DRAM2, MKRN3, INO80B, ZNHIT1, GTF2H2, UBP1, ANKH, CCT8, YEATS4,
KIAA0825, CLEC3B, ZNF235, NSUN3, DHFR2, LMO2, ARMCX3, SNX7, PLCXD1, OAZ1, JSRP1, GTSF1, LIPT2-AS1, OSBP, PAIP2, CCDC110, DPM1, MOCS3, TRIP12, OR10S1, PARS2, ZNF317, SNRPA1, NRP2, KLHL34,
ACTR1B, TIGAR, MUC7, PCDHA8, SOX30, OR1L3, HOXC5, CNPY2, IRF4, CUZD1, HSCB, GNAO1, PRB4, HSP90B1, ERMARD, NLRP4, NLRP11, RTN4, SMOC1, FAM81B, YAP1, OR9Q2, TNRC6B, RPL22L1, FRG2C,
GABRA4, GJA5, ALG10B, HSPA4, RABGEF1, TRPC6, CHST7, ARHGAP24, H2AC12, PGLYRP3, DDX20, FBXW9, FOXA2, ALCAM, RNF128, TRAIP, EPCAM, HLF, DDX53, CUL4B, TIMM10, HSD17B11, HNMT, RNF40, CLPSL1,
CAPNS2, TMEM131, ZNF593, CCL16, ADAM12, CCDC88C, FTHL17, KRTAP10-11, CYGB, ST3GAL5, USP53, LLPH, PARP1, TTR, ACSL4, OLAH, CCDC85B, SLC33A2, CCT3, TAF1L, COX7A1, MPZL3, OSGEPL1, PCDHB6, IFNA13,
LYRM7, DMAP1, CACNA1E, RTL5, TMEM147, SHROOM3, PYCR2, XPO4, TMEM186, CPHXL, PAXX, MIXL1, LHFPL2, THRSP, MOCS2, NMBR, BAAT, PPIL2, IL17F, SNX16, ZMYM6, TMEM202, CRYBB3, GSTA5, LINC02762,
VCF2, RO60, LRP10, ATF6, MBD4, PLEKHA6, MYO6, SARDH, GPR34, RAG1, ZFYVE27, ARIH2, PRH2, KCNG4, ASXL1, MS4A4E, HOOK3, RHEBL1, USPL1, MICOS10, ROBO4, TRIM22, JMY, DMGDH, ADAM23,
IRAK2, BMP3, EBF4, SALL4, RSPH1, PAFAH1B2, TADA3, EXOSC4, NCAPH, ZIC4, SPMIP10, MINDY4B, CAMSAP2, OR1L1, TIGD1, EIF4E2, THAP10, ITGA2, ZNF407, PDE1A, SDCBP, SERPINI2, KDM4C, CHRDL1, YME1L1,
PAX1, ZNF778, PIK3CG, ZNF461, GAR1, HAO2, OR1A1, CST11, CDK17, TTLL2, EDNRA, MIDEAS, AP4E1, PDAP1, ANKRD34A, ZC3H18, DMRTC1B, FMR1, SLC25A21, SELENOK, RIGI, PCP4L1, ZNF562, PNISR, MYH4,
RHOBTB2, CDH17, CLIC2, KLC3, ZNF782, TMEM252, LTBP4, KDM3B, OR4A16, POLN, HAUS3, RAPGEF5, DEFB127, ASCL1, SPATA31A3, TMPRSS11A, PLEKHG1, USF1, GPKOW, DNMBP, KRT84, KRT18, SLC7A6OS, PRMT7, HFM1,
DEFB125, BRCC3, TMPRSS11B, OR4S2, LY6S-AS1, BSN, PDE8B, COL5A2, DCAF17, HSD3B1, H2AJ, DECR2, XK, YIPF4, MGST2, OAZ2, TBC1D17, CRYGC, COX4I1, CDCA3, BANF1, EIF1AD, MSMO1, MYH16, EPHA10,
STARD5, UBXN6, ITGA7, BLOC1S1, MAT2B, ATXN2L, PREX1, OMA1, DNAAF3, PLPP6, MRPL10, LRRC46, MAVS, SSX7, LECT2, AGTR2, PPP1R1C, ARHGEF35, SSX4B, LGALS13, RBMXL3, TRAK2, SPTLC2, SLC35G1, ZNF256,
SAMD4A, CLEC18C, TIPARP, HOXD3, PLEKHG7, NOS1AP, OR10A6, HPGD, CCDC59, METTL25, OR52J3, DEFA5, TRIM16, ZNF414, GJC3, VMA21, CHCHD4, TMEM43, IQSEC1, CNOT2, TBCA, SLC24A5, TAB2, NPS, EXT2,
CWC27, SLC22A6, GTF2A2, TNPO3, TRIM73, HACL2, CCDC32, ZBED11, RRP15, PDE10A, H2AB1, H2AB2, OR6S1, FOXRED1, SRPRA, CAPN10, TAS2R8, FOXJ1, NOSTRIN, ZNF706, TNRC6C, IL5RA, POP5, UBE2J1, APEX2,
COX10, WASHC1, FAT4, LDHA, OR2T4, OR12D2, G2E3, OR4D10, SLCO1B3, CYP4V2, BCAT1, ZNF787, SOX4, CIC, OR6C3, ZNF775, CD33, OR5AC2, UBQLNL, FNDC3A, SH3RF2, GRXCR2, MKRN2, MS4A6E, SCN8A,
ZNF544, CEP135, WSCD1, CTXN3, AHR, PSMC2, MINDY1, PRUNE1, SAA2-SAA4, SAA2, ZBED5, SECISBP2L, GHRL, ICAM1, STYK1, ZP4, ZFAND6, ANKRD55, PLAT, ZNF276, TIGD6, TNFRSF10B, PSRC1, CSNK2A2IP, RPA4,
OCRL, IL1RAPL1, FAM47B, RCL1, TTC39C, SSU72L5, MPLKIP, SULT1A1, SULT1A2, ISG20, TM9SF3, HMGN1, IL19, GRK5, CRX, AKAP5, CDC37L1, TPTE2, TUBGCP3, UCK2, OSBPL1A, FANCC, HOXA7, ASAH2, TRAPPC3L,
RDH5, INIP, PMEPA1, MPHOSPH8, MIS18A, UCHL1, LRRC3B, GULP1, PON2, SOX21, NUBPL, NXF2B, AP1AR, OR10Q1, PROCA1, SLN, ASB15, UBFD1, EARS2, ZNF396, L1TD1, PLAAT2, AK4, HBE1, OR51B5,
HBG2, LY96, LSM2, ING4, OAS3, IL36A, ZNF615, NFYC, COG3, ZNF304, ZNF513, ZNF561, TAF1A, SLC9A4, UFL1, WIPF2, MRPL58, HHIPL2, MIGA1, HEPH, CDY1, CYP2E1, PPP1R27, ZNF747, VSIG4,
RBP3, ARHGDIB, SOCS5, TPBG, CCDC77, KDM5A, ESM1, BNIP3, CNOT6, STIMATE, STIMATE-MUSTN1, CSF3, KRT27, RNASE7, DDX60, OSBPL11, SLC20A1, REEP3, ANKRD44, NCOR1, MAGEB17, OLR1, SPATA13, PPIC, ANKRD30B,
FOXK1, ANKRD28, OR1S2, TMEM256, MTIF3, ZNF354C, PLAC9, RCOR3, RFPL4B, PBRM1, LCA5L, RCAN1, GPC2, STAG3, CEP95, CEP44, ELAC2, HTN3, CNTNAP4, CCDC180, KRT3, ZNF426, ARF4, CLIC1, ITGA2B,
NDUFB6, PNPLA4, SSMEM1, IVL, ZNF660, MOGAT2, ATG10, UBL4A, SUMO4, LZIC, NMNAT1, GOLGA2, FRMD4A, PFKM, SOAT2, BORCS8, MAGEC1, WDR82, RBM17, RFXAP, KRTAP21-1, S100Z, NIPA1, REP15, ACOT6,
ID2, BLK, PATE1, PDE12, SAMSN1, CA2, DAO, ZFAND2B, KIF14, PARD3, SLC19A2, POLR3C, RNF115, RPLP0, DHDH, SUPT16H, ADGRL2, OR51E1, PRELID1, RAB24, MS4A3, GEMIN6, SRSF7, LPL, BLTP2,
C1QBP, SH3GLB1, TMEM8B, HINT2, IRF5, SPATC1, RFPL3, INPP4A, SLC29A1, CABIN1, TSNAX, RADX, MRPL51, NCAPD2, DNAJC25, DNAJC25-GNG10, TRIB2, WSB1, ALDOC, VPS13C, CD177, ARMCX1, CENPVL1, NBPF1, PPIF,
RINL, TSACC, GBP1, ADAT3, SCAMP4, EXOC1, KRTAP4-3, GPAT3, STBD1, PRPF4, CDC26, CCDC170, OR13D1, HEG1, CFAP298, CFAP298-TCP10L, CLRN3, OR4F15, SLC9A8, NMUR1, RAD51D, FNDC8, SNX2, OR1J1, PPIL3,
USP17L10, TBC1D12, PATE2, SLC5A4, MKI67, PREX2, XRCC4, TMEM167A, SPDYE18, NKX2-3, PERP, FASTK, PRR23D2, CERK, PRR20G, ZBED3, PIK3R4, PRR12, SH2D4B, ASPHD1, ZEB1, ARHGEF26, KCNRG, ATG16L1, SMAP2,
PATJ, FMN2, IL17RD, ZNF750, GREB1L, ZNF488, FAM199X, G6PC3, KTN1, FLRT2, NAGK, ANTXRL, CLEC18A, ERRFI1, GCNT2, SMAD1, IDO2, ANGPT1, PHKG2, FBXO38, ETV1, LGALS14, GCC1, PRMT8, MAP3K5,
AQP9, MAN1A2, NUDT12, GCNA, TCP11L2, OR6K6, PPFIA2, TRH, FCGR3B, TRMT10A, LEAP2, COX7C, PRMT1, ZNF175, RSPRY1, PSME3IP1, SIAH3, DCAF12, GLMN, EIF2S2, PHB2, EMG1, SNRPC, CCL3, SPG7,
ZNF776, TPD52L3, TACR3, GALNT14, PTPRK, WDR36, PCDHB15, HUS1, CD163, POLG2, PPP4R4, SYNPO2L, GPR61, SLC25A17, SLC7A13, MPZL2, CPLX2, PITPNM2, CD248, NEXN, ZFP3, KCMF1, HCAR3, ZNF780A, SNF8,
CECR2, MBD3L2B, SCCPDH, OR52E8, SEMA4B, TMEM234, FAM170B, KCNAB2, AAMP, SUV39H1, EXOC5, RALGAPB, RBBP9, SMOX, GIGYF2, GARS1, PRAMEF9, SLC16A1, RAB36, MS4A5, ATP2A2, CASP14, BTBD16, CLCN5, STK32A,
COL4A2, NFYA, ADAMTS18, LAMC2, ASB17, ZNF146, ZNF83, RBM23, KRT5, INTS8, ARHGAP11B, ARHGAP11A-SCG5, VIT, HSD17B3, NINJ1, MANEA, SH2D6, ZSCAN12, SIRPB2, LPIN3, OSCP1, DFFA, PEX14, ZNF654, KLHDC7B,
OR1D2, DHX34, CENPW, PRAMEF14, SH2D1A, MYCBP, MBD6, HGS, SRSF1, COPE, CLEC2D, MC2R, TM4SF4, JAM3, CSDE1, AKR1B10, ITFG1, PDCD2L, GPR137, ARHGEF10, TAPBP, COL21A1, FCF1, AREL1, RGL2,
SLC4A8, SPRR2F, CEP70, USP28, DIPK1A, OR4Q3, SSU72L6, HSD17B6, CPB1, FOLR2, ZNF620, ZNF619, RASGRP3, KLF7, TMED9, TMEM253, SDC2, OR5B3, KIF5C, CEP83, WDCP, ZFYVE1, MROH7, ZNF225, UFD1,
PDPN, OR5D3, CCDC125, NIFK, SND1, OARD1, TET1, NPC2, TBCCD1, KIF5A, SLC25A35, ZDHHC7, CTAGE15, ARHGEF6, MAX, XCL1, EMC8, PHAX, SLC41A3, GATA6, PMPCB, RPS4Y1, AQP4, FAM174A, AIG1,
FAAH2, SRSF5, MICAL2, CSRNP1, PLEKHF2, MEST, MREG, C3, KDM6A, PRRG2, NUP35, SULT1C4, NWD1, ETDC, TAS2R31, SPMIP8, FAM187B, SUDS3, SHISA3, AJUBA, TAF1C, STRC, UQCC1, UGT1A1, OS9,
NFKBIZ, ZNF451, PTPN13, TRAPPC10, PANK4, ITGB1BP2, C4BPA, A1CF, OR9G9, FAM184A, SLC10A1, CDCA5, MSN, PCDHB13, OR6Y1, PRAMEF11, PRAMEF4, RETN, CHPF2, OR5P3, MIER1, DNAI4, NOAZFP, RPL15, MYH8,
HTR5A, MED7, EEIG2, RGS9BP, OR51B2, SPMIP7, KAZN, HS6ST3, GSTZ1, POMT2, SPATA24, RND3, TREML4, NAXD, LAMP5, GMIP, PTCHD4, GSPT2, SLC14A2, DEFB1, SPRR1B, AKR1C2, RPL6, UBE2V1, LEPROTL1,
HUWE1, TUBB2B, CAPN12, ATL1, HTR3B, PNPLA7, IRF9, DACT1, AMBN, GIMAP2, RTF1, REEP2, WDR55, PDE6D, EPHB3, KLRC1, UBA52, FAM90A1, CYBRD1, ZPBP, ARHGAP42, AMBP, MROH2B, MMP7, DEF6,
VSTM2L, MMRN1, ALG9, PLIN4, OCLN, KDM4F, DEFA1B, DEFA3, DEFA1, UQCRHL, CTAGE8, DNAJC14, CYP2A6, PEX2, N4BP2, ATP6V0E2, BLOC1S5, SLC25A15, TMEM208, CLN3, TAS2R40, POF1B, UROS, MINDY3, ZNF112,
MOB4, PPP1R3A, GINM1, RETNLB, ULBP1, TMEM165, ARHGAP10, NTS, OR2T5, ALX1, AGR3, ANKRD42, RAB30, FAM187A, ELP3, LAMB3, CNRIP1, FAM216B, DYDC2, WBP1L, UQCRH, GHR, SLC35B1, SPINT1, LMOD3,
LRRC69, PHLDA2, TBC1D7, SMIM18, EXOSC5, LMBRD2, KRABD2, MCL1, STIM1, GNGT2, TIAM2, MMP19, CCDC42, TPH1, ZNF280A, EPGN, DIAPH3, JAGN1, SAMD13, CYB5D1, OR4L1, TLR1, TLR6, TRIML2, REC8,
CAPN11, HADHB, OR7G3, WASHC3, WDR12, SMU1, KLHL20, CLEC1B, SPATA31G1, DCC, YWHAQ, IRAK4, PUS7L, OPCML, CPEB4, TOMM6, FGF12, ADRA2A, RERGL, GUF1, RHPN1, STMND1, SPTLC3, DNA2, XPC,
LSM3, VSIG10L, GEMIN5, ZFR, HERC3, CFHR1, METAP1, MYH11, TAS2R19, KLHL15, EPX, CNOT9, FUCA2, HEPHL1, ZNF705A, HIVEP3, WNT2, MAPKAP1, ZNF805, TAF13, ZBTB12, PTAFR, CCNE1, HFE, MGAT5,
CCDC160, CSF1, SNX31, CCDC12, MCTP2, SLC25A47, KRT28, CYP2U1, RIT2, INVS, CLEC10A, WDR7, ANXA8L1, HLA-DRB5, SLC35D4, TMEM53, ARMH1, EID3, APRT, HBP1, SEPTIN2, PRAMEF12, EIF3K, MAP4K1, EMSY,
RNF17, PADI3, PAPPA, OVGP1, NFE2L1, FAM234B, OTUD3, CD3E, OR8D2, WFDC11, DDIAS, PPIAL4A, MTFR2, GAS2, FAM171B, MTERF2, SCN1A, RAB38, ZRANB2, OR6C2, EIF3I, CTDNEP1, OR4C15, ZC3H12D, NDUFB7,
DLG1, FKBP3, NUDCD1, ENY2, LACTB, ATXN3L, RBBP4, SCRN3, GBE1, CIRSR, CHPT1, TEAD1, MT1F, HMGN5, GPS1, RCC1L, PDGFC, METTL21C, POMP, POTEB3, PELI2, LRRC53, SPTSSA, NAV2, CCT4,
DYRK1A, CHST14, ARRDC4, SLC25A31, BAG3, USP30, RMDN2, STXBP5L, NUFIP1, TBATA, GPALPP1, SPHK2, SLC17A1, SEC61B, FXYD6-FXYD2, TAF7, SEMA3E, TCAIM, XG, TAS2R50, NPY1R, SLCO2B1, WDR24, RPL18, MAN2A2,
AKAP7, TFAP2B, FRMPD4, PPP4C, VPS26B, RNF20, ETV5, EID1, CBLL1, ZSCAN5C, OR6C75, ZNF493, ECD, OR4N4, OR4N4C, TAC3, MTG2, PRSS35, CETN1, OR56A1, BMPER, NUDT16, MAPKAPK5, SLC5A5, SLC1A7,
OR51M1, GNG11, SPRED1, SYCP1, GBA3, FZD6, CDKN3, HSPB9, HNRNPD, RBM46, SLC22A1, LHX8, TRAPPC4, RPS25, CSAD, ZNF740, HYAL2, PRL, TTC23, MGAT4A, ANKFN1, ESPL1, OR5H2, BAALC, SDR39U1,
FBXO6, ALAD, TRIM49D2, TSPO2, ZNF484, NOX5, PRR7, SULF2, OPHN1, NCR3LG1, KHDRBS1, ZBTB8A, TBC1D5, ACSL5, NANOS1, TBC1D19, GPATCH8, PARVG, KGD4, CCDC70, ARX, HLA-DOA, MGLL, SHOC1, RNASE3,
CCR5AS, CPE, GRPEL1, OR10H4, SMIM8, VSTM2B, TRIM39, PEF1, UTP14C, GOLGA4, ANO5, TENT2, DDX59-AS1, REXO1, CYLC1, KRTAP6-1, FILIP1, LRRC17, PPP3CC, GGTLC3, NDC1, NLRP1, OR7D2, ADD3, THAP5,
PNPLA8, OR10G6, IKZF3, NBPF20, IL20RA, NBPF15, NBPF10, SEC14L1, COPS7A, ALDOB, ZNF41, ZCCHC9, CNTRL, SPESP1, GALNTL6, PANK3, BCL7A, USP46, SOWAHC, SEPTIN10, NMRK1, OPTC, DPEP2, UBE2E3, PTPN4,
EPHA5, GTF2IRD2B, HS6ST2, NANOS2, MYZAP, SLITRK3, MCM5, KRT8, CCDC25, RPS21, SLC10A3, SLC29A3, YJU2, SPATA12, DCX, FITM2, DDX25, PUS3, OR2T10, TCF23, ATP6V1C1, MTERF1, ACSL1, OR5D16, AARSD1,
PSEN1, CACNA1D, SPAG5, ELF5, TMUB2, SPICP3, PCBP4, MYRFL, BLOC1S4, AVPR1A, TPO, SPACA5B, GGCT, GLRX5, CYB5B, ALYREF, SNAP23, ZNF106, PRXL2C, AOPEP, KIR2DL3, USP47, FGL1, ABCD2, GPAT2,
MPV17, DICER1, DPM3, PPIH, IL4, CCND2, ZDHHC2, KLHDC3, CAP1, LMOD1, TXNIP, POLR1D, ADORA2A, TEK, MMP2, IKBKB, CAPN13, CLEC6A, SLC7A8, OTOF, TAF9B, KIRREL2, CCDC81, IGHMBP2, MRPL21,
CYP4F2, USP6, SLC25A18, ZNF607, HROB, YARS1, GK, ZNF135, SH3GL2, HNRNPA1L3, MAP1B, CHST11, LYPLA1, HCK, GMNN, YTHDF3, SRP19, KCNA2, TVP23C-CDRT4, OR5K1, KRTAP5-2, ADCY8, CFAP97D1, OPA3, SLPI,
TBP, SLC9A9, FXR1, XRN1, OR5B17, CT45A10, LIPI, E2F2, ANKRD53, RNF148, RPS2, OR7G1, DHX33, AKIRIN1, AOC1, ABHD2, ADAMTSL3, ASIC5, TXLNA, ATF7IP, JADE2, FPGS, PET100, SLAMF1, SF3B1
